# perinuclear theca

Organism: Gallus gallus
Source: Gene Ontology annotations
Aspect: cellular component
Evidence codes: IEA electronic annotation

A condensed cytoplasmic structure that covers the nucleus of mammalian spermatozoa except for a narrow zone around the insertion of the tail. It shows two distinct regions, a subacrosomal layer and, continuing caudally beyond the acrosomic system, the postacrosomal sheath. The perinuclear theca has been considered a cytoskeletal scaffold responsible for maintaining the overall architecture of the mature sperm head; however, recent studies indicate that the bulk of its constituent proteins are not traditional cytoskeletal proteins but rather a variety of cytosolic proteins.

Genes annotated directly: located in, IEA (4):
WBP2NL, A0A8V1ADX9, CAPZA3, CAPZB

Identifier: GO:0033011
Parent terms: is a cytoskeleton; part of perinuclear region of cytoplasm
